farnesyl diphosphatase activity
Mus musculus, Gene Ontology annotations

Catalysis of the reaction: (2E,6E)-farnesyl diphosphate + H2O = (2E,6E)-farnesyl phosphate + phosphate + H+.

Identifier: GO:0120557
Parent terms: is a polyprenyl diphosphate phosphatase activity
Aspect: molecular function
Evidence codes: IEA electronic annotation; ISO sequence orthology; ISS sequence or structural similarity

Genes annotated directly (3):
- Plpp6 (phospholipid phosphatase 6): enables, ISS; IEA; ISO
- Nudt18 (nudix hydrolase 18): enables, ISS; IEA; ISO
- Nudt15 (nudix hydrolase 15): enables, ISS; IEA; ISO
